Transcription factor: CHCHD3 (coiled-coil-helix-coiled-coil-helix domain containing 3)
Species: Homo sapiens
Database: ChEA3 tissue library, fibroblast
Content: genes co-expressed with the factor in samples of this tissue

Co-expressed genes (300):
LDHB, BCCIP, CDC123, RAN, TDP1, HSPE1, ILF2, CCT8, NPM1, MDH1, CNBP, NDUFB9, ATP5F1C, SLC25A5, NDUFA8, SF3B6, SRP9, RIDA, SSBP1, PRDX3, MRPL39, MRPL18, NDUFV2, PSMB3, DCAF13,
VDAC2, EXOSC3, PRDX1, PSMA3, GHITM, PSMA4, GGCT, GLO1, PSMD11, EIF3M, CCT2, ATP5PO, PSMA6, HAUS1, RPL15, SNRNP40, MRPL32, CIAO2A, XRCC6, ACTL6A, COPS3, NDUFV2P1, UBB, PSMB5, PSMD14,
NDUFB8, PSMA2, SET, TPI1, GPR143, ATP5PB, SDHB, SUCLA2, NDUFB3, NDUFAB1, DPM1, YWHAZ, SNRPC, PSMB1, UQCRH, PRPS2, VDAC1, CCDC138, TIMM23, GDI2, FAAH2, PPT1, RPA2, PSMA1, TXNDC9,
TSN, SRSF7, THOC3, PPIL1, PPIA, VBP1, NAA20, DENR, ACP1, ATP5MC1, LRGUK, EIF2S3, LSM2, CCT6A, SMS, ORC3, TAF9, DPY30, MRPL3, ARPC1A, HACD3, GSTP1, HSPD1, CCT7, TMEM126A,
RTCB, EIF3I, RP3-461F17.3, ARL4AP2, GPN3, ABRACL, TEX30, POLR1D, ZFAND6, XRCC5, COPS8, MRPL36, CDC26, PMF1, PSMD10, SUB1, C1QBP, HIGD1A, MRPS28, NHP2, HSP90AB1, MRPL58, MTCH2, TFAM, METTL5,
CEP162, CYCS, OR4C5, CCT4, RP11-500M8.7, TMLHE, KARS1, DAD1, NDUFS4, MORF4L2, PDHB, HNRNPC, ALG8, EIF4E, UBE2T, SDHD, CNPY3, FANCL, NUDCD1, SMIM11B, RPL37P25, RP4-803A2.2, G3BP1, BCAS2, RP11-107P7.6,
MRPL55, TIMM17B, CTD-3018O17.5, CKS1B, NIF3L1, CCT5, RP11-524O24.2, EXOSC5, VMA21, HNRNPH1, MMADHC, PUS7, TRIAP1, PUM3, NOL11, DTD1, SAAL1, TMEM14C, TOMM5, HAT1, TOMM6, VRK1, NOP16, SNRPD2, CHCHD4P4,
LSM10, NAE1, RP11-178C3.6, EEF1E1, DGUOK, EMC4, UTP18, POLR2G, NIFK, BTF3, SKP1, APEX1, MCTS1, MRPS35, PARK7, EXOSC7, EIF2S1, PCMT1, ORC5, HPF1, CGRRF1, ATP5F1B, YWHAE, HSPA14, AIMP2,
SKIC8, NOP10, PSMA5, IFT25, RPS14, MRPL22, MRPL13, PSMD12, GOLPH3L, SLC25A13, ZNF518A, TIMCC, NDUFS3, CSE1L, RP11-40C6.2, SUMO1, ZBTB9, METTL3, ASF1A, STOML2, STRAP, TXNDC12, CKS2, NDUFAF4, PAIP2,
DCK, SNRPB, PRELID3B, SEPTIN1, SPCS2, NUP37, GLRX3, UBE2V2, SFT2D1, SSUH2, UQCRC1, CYB5B, PAK1IP1, LRRC40, MRM2, TMEM126B, COA4, HMGB1, GPBP1, EIF4A3, RP11-210N13.1, MRPL15, AP1S2, CALM2, GTF2H2C_2,
RBBP4, NMRAL1, H2AZ1, PPIH, SRSF3, PDZD11, CLDND1, CEP57, TARS1, NDUFA12, PLS1, CAMTA1, STRA13, SMN2, YWHAQ, CAPZA1, CENPH, DCUN1D1, AC140076.1, MTX2, HMGN3, ALG1L10P, IDH3B, PSMC6, SRPK1,
TOM1L1, PRIM1, EBP, GRPEL1, EXOSC8, RP11-668G10.2, SNRPG, RP11-262M14.2, RUVBL1, RP11-423H2.1, SRI, GGH, ARPC3, CEP20, SLCO6A1, C11orf98, WDR75, PIP4K2A, TIMM10, NUP35, NXT1, GTF3C6, FLAD1, PSMG2, TTC1
